Organism: Homo sapiens
Source: Enrichr library Rummagene signatures
Set type: gene sets mined from supplementary tables of open-access papers
Resource: https://rummagene.com/

Labelled down (236):
ENPP1, HLA-DRA, ZFTA, TNFRSF11B, ARHGEF4, ZC4H2, ADGRF1, CADPS2, DMBT1, FAM43A, SLIT2, EDN2, ADGRG1, ARL8A, FECH, CDKN1A, CALHM2, ADAP1, PDE4B, RAB15, WFDC3, ANXA8L1, ALDH5A1, TIMP3, IL1A,
CEMIP, CLGN, IFTAP, CORO2A, HLA-DMA, SLC20A1, PPP2R5B, CHST2, MREG, BIRC3, CXCL3, ATP7B, SSPN, DDB2, PROM2, CFB, ABCA1, CYP26B1, OSR1, NPAS2, NET1, PITPNM1, PGM5, SEMA4C, EHF,
STING1, HS3ST1, CD82, ACKR3, LBH, STARD5, CXCL2, TNFRSF9, PLEKHB1, WNT9A, MGAT4A, LHX4, PDZK1IP1, ZNF618, CCL2, AKR1E2, CDC123, H2BC13, REEP2, PMEPA1, KLRC2, MECOM, ISYNA1, KCNS3, PMCHL2,
SPRED3, GPR68, PRRG4, RAB3D, LEF1, SMAD1, AKR1C2, MAST1, PDSS1, JAZF1, TNFRSF14, FPR1, SH3BGRL, ADAM8, SMAGP, SORL1, AFAP1, PRSS12, FAM20C, ROM1, HHIP, TTLL7, VCAM1, GJB2, ARHGEF19,
TMEM71, CRMP1, IL6, PMCH, CMKLR2, MAP4K4, CD83, VASH1, LTB, NR1D1, COBL, GNPDA2, PTPRJ, PPP2R2C, WDR1, RNF128, MORC4, E2F5, NUDT5, PLAT, AKR1C3, CALB2, RBPJ, RGS4, CYB5R2,
HTR7, SEMA3A, CERS6, AKAP12, SAA1, COL27A1, OLFML2B, SAA2, HLA-DMB, G0S2, RRAGD, CPQ, PLAU, COL6A3, ANXA6, POU2F2, SPRY1, NEO1, KLF13, KCNN4, RELL1, RAVER2, PHYH, STN1, ZNF827,
NIBAN1, EML1, GALNT6, DEPP1, PLA2G6, RASSF4, PI4K2B, PFKFB3, SLCO4A1, ALDH3A1, CORO2B, MRC2, CXCL1, TBC1D8B, TMEM171, MMP1, AKR1C1, CSF2, RBFA, BEND7, CTNNBIP1, RARRES2, PGF, TOX2, ASPNAT,
TRIB2, PRICKLE2, KLHDC8B, MFNG, ZSCAN30, KLF17, ATP9B, SEC61A2, LAPTM5, CMKLR1, KLRC4, FZD1, DOP1B, ANXA8, SHISA2, SPNS2, GPR39, B4GALT6, MEX3A, MAP3K5, OAS2, CSF3, CD74, SHANK2, SLC27A1,
RSU1, TFEB, P2RY6, LYPD1, EMB, CCDC69, FBH1, NES, MMEL1, SH3RF3, CACNG7, IL27RA, CCDC149, CCDC28B, AKR1C4, IL31RA, ANGPTL2, SMAD7, TNFSF10, AFAP1L2, SH3TC1, VAMP5, HAS2, PPFIBP2, SEC14L2,
SERTAD2, SPACA6, FBP1, PMCHL1, NGFR, ASB9, COL18A1, ENPP4, CRIP2, MLLT10, LNX1

Gene set: PMC9530161-41419 2022 5296 MOESM2 ESM.xlsx-Tab9 KDM5C-KD-down-DKD-rescued-Table 9 Down-regluted Genes In KDM5C-KD And Rescued Genes In DKD
Study: PMC9530161
